Ectromelia virus Moscow: curated Gene Ontology annotations
Source: UniProt-GOA
Evidence codes: IPI physical interaction; ISS sequence or structural similarity

identical protein binding (molecular function, GO:0042802)
- C4R (Interferon-gamma binding protein C4R): enables, IPI with UniProtKB:Q66793 PMID:18252829

poly(A) RNA polymerase activity (molecular function, GO:1990817)
- OPG063 (Poly(A) polymerase catalytic subunit): enables, ISS

protein binding (molecular function, GO:0005515)
- EVM139 (Semaphorin-like protein 139): enables, IPI with UniProtKB:O60486 PMID:20727575
- C4R: enables, IPI with UniProtKB:P01579 PMID:18252829

host cell cytoplasm (cellular component, GO:0030430)
- OPG088 (Glutaredoxin-2): located in, ISS

virion membrane (cellular component, GO:0055036)
- OPG155 (Envelope protein OPG155): located in, ISS
